# animal organ regeneration

Organism: Rattus norvegicus
Source: Gene Ontology annotations
Aspect: biological process
Evidence codes: IDA direct assay; IEA electronic annotation; IEP expression pattern; IMP mutant phenotype; ISO sequence orthology

The regrowth of a lost or destroyed animal organ.

Genes annotated directly (87):
- Gas6 (growth arrest specific 6): involved in, IEP PMID:16285961
- Cast (calpastatin): involved in, IEP PMID:16871587
- Hmbs (hydroxymethylbilane synthase): involved in, IEP PMID:2886336
- Cckar (cholecystokinin A receptor): involved in, IEP PMID:10403848
- Pkm (pyruvate kinase M1/2): involved in, IDA PMID:4005043
- Ugt1a3 (UDP glycosyltransferase 1 family, polypeptide A3): involved in, IEP PMID:16222444
- Socs1 (suppressor of cytokine signaling 1): involved in, IEP PMID:11867182
- Nr4a3 (nuclear receptor subfamily 4, group A, member 3): involved in, IEP PMID:7556683
- Axl (Axl receptor tyrosine kinase): involved in, IEP PMID:16285961
- Ugt1a2 (UDP glucuronosyltransferase 1 family, polypeptide A2): involved in, IEP PMID:16222444
- mt-Cytb (cytochrome b, mitochondrial): involved in, IEP PMID:9501001
- Angpt1 (angiopoietin 1): involved in, IEP PMID:16437624
- Ptpru (protein tyrosine phosphatase, receptor type, U): involved in, IEP PMID:7591957
- Htr2c (5-hydroxytryptamine receptor 2C): involved in, IEP PMID:17258772
- Bak1 (BCL2-antagonist/killer 1): involved in, IEP PMID:11232245
- Pgf (placental growth factor): involved in, IEP PMID:21088600
- Prps1 (phosphoribosyl pyrophosphate synthetase 1): involved in, IEP PMID:2822704; IEA
- Fpgs (folylpolyglutamate synthase): involved in, IEP PMID:3654111
- Hmgb2 (high mobility group box 2): involved in, IEP PMID:457681
- Baat (bile acid CoA:amino acid N-acyltransferase): involved in, IEP PMID:7575455
- Atic (5-aminoimidazole-4-carboxamide ribonucleotide formyltransferase/IMP cyclohydrolase): involved in, IEP PMID:9332377
- Socs3 (suppressor of cytokine signaling 3): involved in, IEP PMID:11867182
- Cxcl6 (C-X-C motif chemokine ligand 6): involved in, IMP PMID:9788656
- Afp (alpha-fetoprotein): involved in, IEP PMID:17828713
- Nrf1 (nuclear respiratory factor 1): involved in, IEP PMID:9501001
- Apoa5 (apolipoprotein A5): involved in, IEP PMID:11577099
- Tgfb1 (transforming growth factor, beta 1): involved in, IMP PMID:9699514
- Ccne1 (cyclin E1): involved in, IEP PMID:16273211
- Igf2r (insulin-like growth factor 2 receptor): involved in, IEP PMID:12547403
- Apoa2 (apolipoprotein A2): involved in, IDA PMID:2123716
- Upf2 (UPF2, regulator of nonsense mediated mRNA decay): acts upstream of or within, ISO
- Tgfbr3 (transforming growth factor beta receptor 3): involved in, IEP PMID:9699514
- Prps2 (phosphoribosyl pyrophosphate synthetase 2): involved in, IEP PMID:2822704; IEA
- Ddr1 (discoidin domain receptor tyrosine kinase 1): involved in, IEP PMID:15218324
- Tgfbr1 (transforming growth factor, beta receptor 1): involved in, IEP PMID:9699514
- Lef1 (lymphoid enhancer binding factor 1): involved in, IEP PMID:18990226
- Ncam1 (neural cell adhesion molecule 1): involved in, IEP PMID:16609270
- Nr0b2 (nuclear receptor subfamily 0, group B, member 2): involved in, IEP PMID:15904869
- Lrp2 (LDL receptor related protein 2): involved in, IEP PMID:15266031
- Pparg (peroxisome proliferator-activated receptor gamma): involved in, IEP PMID:18565023
- Hspg2 (heparan sulfate proteoglycan 2): involved in, IEP PMID:8941340
- Prps1l1 (phosphoribosyl pyrophosphate synthetase 1-like 1): involved in, IEA
- Cdkn1a (cyclin-dependent kinase inhibitor 1A): involved in, IEP PMID:17427960
- Ace (angiotensin I converting enzyme): involved in, IMP PMID:22441330
- Top1 (DNA topoisomerase I): involved in, IEP PMID:1332866
- Ppat (phosphoribosyl pyrophosphate amidotransferase): involved in, IEP PMID:2430469
- Pdx1 (pancreatic and duodenal homeobox 1): involved in, IEP PMID:17690043
- Lcp1 (lymphocyte cytosolic protein 1): involved in, IEP PMID:16626512
- Anxa3 (annexin A3): involved in, IEP PMID:18182385
- Ybx3 (Y box binding protein 3): involved in, IEP PMID:8029009
- Cad (carbamoyl-phosphate synthetase 2, aspartate transcarbamylase, and dihydroorotase): involved in, IEP PMID:13671431
- Notch1 (notch receptor 1): involved in, IEP PMID:18781453
- Orm1 (orosomucoid 1): involved in, IEP PMID:11350548
- Ccl2 (C-C motif chemokine ligand 2): involved in, IEP PMID:19420110
- Jag1 (jagged canonical Notch ligand 1): involved in, IEP PMID:15057910
- Ugt1a1 (UDP glucuronosyltransferase family 1 member A1): involved in, IEP PMID:16222444
- Gata1 (GATA binding protein 1): involved in, IDA PMID:18990226
- Hmgb2l2 (high mobility group box 2 like 2): involved in, IEP PMID:457681
- Prps1l3 (phosphoribosyl pyrophosphate synthetase 1-like 3): involved in, IEA
- Apoa1 (apolipoprotein A1): involved in, IDA PMID:2123716
- Wnt1 (Wnt family member 1): involved in, IMP PMID:20413689
- Apoh (apolipoprotein H): involved in, IMP PMID:15109573
- Hmgb2l1 (high mobility group box 2-like 1): involved in, IEP PMID:457681
- F7 (coagulation factor VII): involved in, IEP PMID:14724430
- Ccna2 (cyclin A2): involved in, IEP PMID:9806355
- C5ar1 (complement C5a receptor 1): involved in, IEP PMID:15322206
- Angpt2 (angiopoietin 2): involved in, IEP PMID:16437624
- Lifr (LIF receptor subunit alpha): involved in, IMP PMID:14638908
- Shc1 (SHC adaptor protein 1): involved in, IEP PMID:15067377
- Mki67 (marker of proliferation Ki-67): involved in, IEP PMID:9303485
- Ccnd1 (cyclin D1): involved in, IEP PMID:16938172
- Pfkfb1 (6-phosphofructo-2-kinase/fructose-2,6-biphosphatase 1): involved in, IEP PMID:1315037
- Cxcl12 (C-X-C motif chemokine ligand 12): involved in, IMP PMID:17148669
- Adm (adrenomedullin): involved in, IEP PMID:16077951
- Adh1c (alcohol dehydrogenase 1C (class I), gamma polypeptide): involved in, IEP PMID:17126819
- Gstp1 (glutathione S-transferase pi 1): involved in, IEP PMID:7499462
- Lif (LIF, interleukin 6 family cytokine): involved in, IMP PMID:14638908; IEP PMID:16369772
- Tgfbr2 (transforming growth factor, beta receptor 2): involved in, IEP PMID:9699514
- Phb1 (prohibitin 1): involved in, IEP PMID:9473733
- Cdk4 (cyclin-dependent kinase 4): involved in, IEP PMID:16534847
- Nnmt (nicotinamide N-methyltransferase): involved in, IEP PMID:6217846
- Aldoc (aldolase, fructose-bisphosphate C): involved in, IEP PMID:4430377
- Cav1 (caveolin 1): involved in, IEP PMID:22431231
- Lpin1 (lipin 1): involved in, IEP PMID:14718385
- Med1 (mediator complex subunit 1): acts upstream of or within, ISO
- Hp (haptoglobin): involved in, IEP PMID:12379430
- Ahsg (alpha-2-HS-glycoprotein): involved in, IEP PMID:1659407

Further genes annotated to more specific terms (82):
- Wdr35 (WD repeat domain 35)
- Hsd3b7 (hydroxy-delta-5-steroid dehydrogenase, 3 beta- and steroid delta-isomerase 7)
- Ggt1 (gamma-glutamyltransferase 1)
- Ucp2 (uncoupling protein 2)
- Slc7a5 (solute carrier family 7 member 5)
- Vtn (vitronectin)
- Rapgef3 (Rap guanine nucleotide exchange factor 3)
- Cldn1 (claudin 1)
- Rpl19 (ribosomal protein L19)
- Hamp (hepcidin antimicrobial peptide)
- Pou2f1 (POU class 2 homeobox 1)
- Egfr (epidermal growth factor receptor)
- Il18 (interleukin 18)
- Fga (fibrinogen alpha chain)
- Nfkbia (NFKB inhibitor alpha)
- Cpb2 (carboxypeptidase B2)
- Tnf (tumor necrosis factor)
- Srsf5 (serine and arginine rich splicing factor 5)
- Shh (sonic hedgehog signaling molecule)
- Gucd1 (guanylyl cyclase domain containing 1)
- Ptpn3 (protein tyrosine phosphatase, non-receptor type 3)
- Insr (insulin receptor)
- Ptch1 (patched 1)
- Slco1a6 (solute carrier organic anion transporter family, member 1a6)
- Serpina10 (serpin family A member 10)
- Aurka (aurora kinase A)
- Il6 (interleukin 6)
- Rpl10 (ribosomal protein L10)
- Csnk2b (casein kinase 2 beta)
- Il10 (interleukin 10)
- Flt3 (Fms related receptor tyrosine kinase 3)
- Adrb2 (adrenoceptor beta 2)
- Rap1a (RAP1A, member of RAS oncogene family)
- Nucleolin (nucleolin multifunctional protein)
- Vwf (von Willebrand factor)
- Klkb1 (kallikrein B1)
- Sulf2 (sulfatase 2)
- Itpr1 (inositol 1,4,5-trisphosphate receptor, type 1)
- Tyms (thymidylate synthetase)
- Rpl32 (ribosomal protein L32)
- Srsf1 (serine and arginine rich splicing factor 1)
- Csnk2a2 (casein kinase 2 alpha 2)
- Cdk2 (cyclin dependent kinase 2)
- Pcna (proliferating cell nuclear antigen)
- Gfer (growth factor, augmenter of liver regeneration)
- Hgf (hepatocyte growth factor)
- Hfe (homeostatic iron regulator)
- Hmox1 (heme oxygenase 1)
- Slc22a21 (solute carrier family 22 (organic cation transporter), member 21)
- Rps15 (ribosomal protein S15)
- Reg1a (regenerating family member 1 alpha)
- Npm1 (nucleophosmin 1)
- Rps24 (ribosomal protein S24)
- Rgn (regucalcin)
- Ezh2 (enhancer of zeste 2 polycomb repressive complex 2 subunit)
- Slc22a4 (solute carrier family 22 member 4)
- Ezh1 (enhancer of zeste 1 polycomb repressive complex 2 subunit)
- Prmt5 (protein arginine methyltransferase 5)
- Gli1 (GLI family zinc finger 1)
- Atp2a3 (ATPase sarcoplasmic/endoplasmic reticulum Ca2+ transporting 3)
- Rpl18 (ribosomal protein L18)
- Slco1a5 (solute carrier organic anion transporter family, member 1A5)
- Alas2 (5'-aminolevulinate synthase 2)
- Ihh (Indian hedgehog signaling molecule)
- Tat (tyrosine aminotransferase)
- Prmt1 (protein arginine methyltransferase 1)
- Gli3 (GLI family zinc finger 3)
- Myc (MYC proto-oncogene, bHLH transcription factor)
- Cpt1a (carnitine palmitoyltransferase 1A)
- Bcl2 (BCL2, apoptosis regulator)
- Rpl7 (ribosomal protein L7)
- Cftr (CF transmembrane conductance regulator)
- Flt1 (Fms related receptor tyrosine kinase 1)
- Slc22a5 (solute carrier family 22 member 5)
- Rps16 (ribosomal protein S16)
- Ca3 (carbonic anhydrase 3)
- Pnpt1 (polyribonucleotide nucleotidyltransferase 1)
- Cebpb (CCAAT/enhancer binding protein beta)
- Rpl13 (ribosomal protein L13)
- Fas (Fas cell surface death receptor)
- Csnk2a1 (casein kinase 2 alpha 1)
- Ar (androgen receptor)

Identifier: GO:0031100
Parent terms: is a regeneration; is a animal organ development
Child terms with annotated genes: liver regeneration (86); pancreas regeneration (1)
